Faah
Mus musculus, miEAA, miRTarBase mature

microRNAs (4):
mmu-miR-3067-5p, mmu-miR-3102-3p, mmu-miR-706, mmu-miR-703
